cysteine-tRNA ligase activity
Schizosaccharomyces pombe, Gene Ontology annotations

Catalysis of the reaction: ATP + L-cysteine + tRNA(Cys) = AMP + diphosphate + L-cysteinyl-tRNA(Cys).

Identifier: GO:0004817
Synonyms: cysteinyl-tRNA synthetase activity
Parent terms: is a aminoacyl-tRNA ligase activity
Aspect: molecular function
Evidence codes: IBA biological aspect of ancestor; IEA electronic annotation

Genes annotated directly (1):
- SPOM_SPAC29E6.06C (cysteine--tRNA(Cys) ligase Crs1): enables, IEA; IBA
